# ZFP42

Organism: Homo sapiens
Source: miEAA, TransmiR Transcription factors precursor

microRNAs (29):
hsa-mir-6081, hsa-mir-940, hsa-mir-3648-2, hsa-mir-302d, hsa-mir-302b, hsa-mir-873, hsa-mir-3677, hsa-mir-3192, hsa-mir-876, hsa-mir-4657, hsa-mir-4641, hsa-mir-339, hsa-mir-588, hsa-mir-10396a, hsa-mir-4720, hsa-mir-3140, hsa-mir-302c, hsa-mir-2278, hsa-mir-3146, hsa-mir-4727, hsa-mir-4453, hsa-mir-302a, hsa-mir-367, hsa-mir-4655, hsa-mir-1322,
hsa-mir-23b, hsa-mir-27b, hsa-mir-24-1, hsa-mir-4782
